Organism: Mus musculus (genes given as human orthologs)
Source: Harmonizome dataset MPO Gene-Phenotype Associations
Set type: phenotype
Association: gene-phenotype associations from phenotyping studies of knockout mice
Measurement: association by various assays depending on phenotype

Genes (7):
- HEY2 (hes related family bHLH transcription factor with YRPW motif 2)
- EFNA1 (ephrin A1)
- DOCK1 (dedicator of cytokinesis 1)
- NTF3 (neurotrophin 3)
- EFNB2 (ephrin B2)
- NF1 (neurofibromin 1)
- CXCR4 (C-X-C motif chemokine receptor 4)

Gene list: abnormal mitral valve cusp morphology
any structural anomaly of the two fibrous components and associated flaps of the mitral valve (Mammalian Phenotype Ontology, MP_0010614)
Link: http://www.informatics.jax.org/searches/Phat.cgi?id=MP:0010614
